# cellular detoxification of aldehyde

Organism: Homo sapiens
Source: Gene Ontology annotations
Aspect: biological process
Evidence codes: IBA biological aspect of ancestor; IDA direct assay; IEA electronic annotation; IMP mutant phenotype; ISS sequence or structural similarity

Any process carried out at the cellular level that reduces or removes the toxicity of an aldehyde. These may include transport of aldehydes away from sensitive areas and to compartments or complexes whose purpose is sequestration of the toxic substance.

Genes annotated directly (8):
- AKR1A1 (aldo-keto reductase family 1 member A1): involved in, ISS; IEA
- AKR1B10 (aldo-keto reductase family 1 member B10): involved in, IDA PMID:19013440; IDA PMID:19563777
- ALDH1A1 (aldehyde dehydrogenase 1 family member A1): involved in, IMP PMID:15623782
- ALDH2 (aldehyde dehydrogenase 2 family member): involved in, IMP PMID:39075523; IBA
- ALDH3A1 (aldehyde dehydrogenase 3 family member A1): involved in, IDA PMID:12706498; IDA PMID:17158879
- PARK7 (Parkinsonism associated deglycase): involved in, IDA PMID:28993701
- RDH11 (retinol dehydrogenase 11): involved in, IDA PMID:12807874; IEA
- RDH12 (retinol dehydrogenase 12): involved in, IDA PMID:19686838; IEA

Further genes annotated to more specific terms (6):
GATD1 HAGH ESD ADH4 ADH5 PNKD

Identifier: GO:0110095
Parent terms: is a cellular detoxification; part of cellular response to aldehyde
Child terms with annotated genes: formaldehyde catabolic process (3); cellular detoxification of methylglyoxal (4)
